# ZNF583

Organism: Homo sapiens
Source: miEAA, NPInter mature

microRNAs (30):
hsa-miR-126-3p, hsa-miR-1260a, hsa-miR-1260b, hsa-miR-127-3p, hsa-miR-1294, hsa-miR-1295a, hsa-miR-1298-5p, hsa-miR-151a-3p, hsa-miR-188-3p, hsa-miR-202-3p, hsa-miR-205-3p, hsa-miR-20a-3p, hsa-miR-22-3p, hsa-miR-3146, hsa-miR-330-3p, hsa-miR-335-3p, hsa-miR-342-3p, hsa-miR-4303, hsa-miR-4458, hsa-miR-4500, hsa-miR-499a-3p, hsa-miR-520d-3p, hsa-miR-524-3p, hsa-miR-532-3p, hsa-miR-544b,
hsa-miR-580-3p, hsa-miR-586, hsa-miR-603, hsa-miR-93-3p, hsa-miR-98-5p
